Chilomys instans: curated Gene Ontology annotations
Source: UniProt-GOA
Evidence codes: ISS sequence or structural similarity

mitochondrial inner membrane (cellular component, GO:0005743)
- MT-CYB (Cytochrome b): located in, ISS
